Organism: Mus musculus
Source: miEAA, miRBase Seed family mature

microRNAs (1):
mmu-miR-7017-3p

microRNA set: CCCUGCU
